ATMIN (ATM interactor)
Homo sapiens, ChEA3 tissue library, lung

Content: genes co-expressed with the factor in samples of this tissue

Co-expressed genes (300):
SPIN2A, MTND4P6, RP11-82H13.2, RPL21P104, SMARCE1P2, CEP170P1, HSPD1P7, MSI2, PROX2, ZMYND8, CPSF3, EIF2S2P5, RP11-507E23.1, RP13-585F24.1, GPR75-ASB3, DDX41, MBOAT2, FRG1KP, GAPDHP47, SLC22A9, CCDC163, MEX3B, RPL12P2, FRMD8, DNAJC19P9,
LHCGR, MYO3B, TVP23A, HSPD1P1, RP11-26H16.1, RP11-69M1.4, KATNAL1, ZNF252P, RP3-522P13.1, RP11-248J23.5, HSPD1P2, KRTAP5-4, EXD1, RAB5A, CHRNB4, RP4-583P15.15, TATDN3, GGT7, POLR2I, DDB2, MESD, CMAS, SIGLEC15, HRH1, RP11-819M15.2,
DERA, CAPNS1, KCTD2, MAP7D3, ACTMAP, SUCLG1, TMEM80, RP11-118F2.2, LRRC8E, ADK, SEC31B, GTF2IRD1P1, TMTC4, CDCA4, ZNF275, ANKUB1, SERBP1P5, RP11-288G3.3, RPL21P119, RP11-302I18.1, PAPOLA, RAB29, CIRSR, RP4-635E18.9, AKT2,
NACC2, FAHD2CP, MTND4LP30, IQCE, CTC-454I21.3, HSD17B10, POLR1E, GTF2H3, RP3-393E18.1, RP11-346I3.2, RP5-864K19.6, ZNF90P1, PCDHGA1, RAB7B, ELOVL2, NDUFB4P11, PMS1, SIKE1, INTS8, TBL1X, RPS7P11, DDX55, RPL30P11, FMO1, RAB3GAP1,
OLAH, RPL21P131, PPHLN1, CDC42EP2, INAVA, ADIPOQ, SARDH, COX7C, PAQR5, Z97634.3, KLHL20, CCDC136, TMEM130, MTCO1P22, COLEC10, RORB, CAMK2N1, DCTN4, NVL, MRPL14, EIF4G3, BRD7, QNG1, CFAP68, PMPCB,
RP11-597G23.1, TMED4, ZFP91, LRRC58, THY1, NUCKS1P1, PIGL, PAK2, TAB3, SUCLG2, NAF1, FRMD1, RP11-267J23.1, MTDH, ARL4D, NACA4P, CYP3A4, ZNF641, COX5A, ASB1, CHRNE, ZMPSTE24, SERP2, LRRC47, ZNF382,
PRELID2, AP000347.4, POGLUT3, NADK2, SEMA4G, ZDHHC9, MAP2K4, KCTD6, NECTIN3, MTNAP1, KCNV1, ZNF182, GALNT4, TMEM143, PBOV1, EML5, TRIM14, TCEAL7, ANKRD16, HNRNPA3P4, TICAM1, RP11-408P14.1, WDR5, RBM20, AC073551.1,
TRIP6, PCDH11Y, BMI1, PSMD5, BTBD1, LEP, SIGLEC14, ZMAT2, SLC25A26, MASP2, TM4SF19, CZIB, RFWD3, ZFX, MAGED1, TTC9C, UEVLD, TMEM187, WASHC4, MEA1, SF3B3, NFKBIB, XKR5, RP11-172F4.2, GAS2L3,
EPRS1, NUBP2, EXOC5, AASDHPPT, BCAT2, ARMC1, ZNF787, YWHAB, GUF1, NIPSNAP1, REEP2, MRPS21, EXOSC2, RPL26, CSNK2A1, SCN11A, DNAJC8, CLCC1, AC009302.2, METRN, MAP7D1, ZNF853, PBLD, MTREX, SYNGR1,
SMARCE1, DNAAF10, SMIM10, FTSJ3, KCNRG, ZNF595, SEC13, CDK19, MB21D2, ATP1B3, KCNJ5, VPS35, PIP5KL1, VIPR2, SMG8, RPL22L1, IARS1, SELENOI, PIGG, INTS7, FAM120A, G6PC1, DNLZ, ZNF134, RP11-382A20.3,
IMPDH2, GALNT1, DNAJC30, PHKA1, KMT5A, COPG2, XRCC5, DHX33, TOMM70, TRIM68, FKTN, UHMK1, MRPL30, NUDT12, KDM5B, SFXN1, TMEM214, SMARCD1, RP13-198D9.4, UBE2R2, EIF3B, RAB35, HOMEZ, SET, CES2,
LRIF1, KDM4A, CCT2, CBX5, SPATA31C1, KIFBP, MSS51, CANX, TRMT1L, ATXN7L3, NSD2, TEDDM1, MOCS1, DHX9, ZNF551, YWHAQ, TIGD7, MRPS27, NOP14, MBTPS1, CISD3, HMGXB4, MRPL12, CASP16P, GSK3B
